Organism: Homo sapiens
Source: Enrichr library DSigDB
Set type: genes related to a drug: targets, kinase assay hits, perturbation signatures and literature links
Resource: http://tanlab.ucdenver.edu/DSigDB/DSigDBv1.0/

Genes (32):
APP C5 CAT CFTR CSF2 DRD3 ELANE EPO GMNN GNA15 IDH1 IL1B IL5 JAK2 MAPK1 MAPK3 MDM2 MDM4 NCF1 NPY1R NR5A1 PAX8 PRNP S1PR1 S1PR4
SLC2A1 SLC2A2 SLC2A3 SOD2 STK33 TAAR1 TDP1

Gene list: CYTOCHALASIN B CTD 00005746
